Organism: Mus musculus
Source: Alliance of Genome Resources disease annotations
Evidence codes: IEA electronic annotation; TAS traceable author statement

Associated genes (126):
- Cyp3a59 (cytochrome P450, family 3, subfamily a, polypeptide 59): implicated via orthology, IEA based on CYP3A5 (Hsa) | marker via orthology, IEA based on CYP3A5 (Hsa)
- Cyp3a44 (cytochrome P450, family 3, subfamily a, polypeptide 44): implicated via orthology, IEA based on CYP3A5 (Hsa) | marker via orthology, IEA based on CYP3A5 (Hsa)
- Hdac2 (histone deacetylase 2): marker via orthology, IEA based on HDAC2 (Hsa)
- Dntt (deoxynucleotidyltransferase, terminal): marker via orthology, IEA based on DNTT (Hsa)
- Kmt2a (lysine (K)-specific methyltransferase 2A): implicated, TAS (Kmt2a<tm1Saam>) PMID:18977325
- Ezh2 (enhancer of zeste 2 polycomb repressive complex 2 subunit): implicated, TAS PMID:22431509; TAS (Ezh2<tm2Sho>) PMID:22431509
- Cyp2b10 (cytochrome P450, family 2, subfamily b, polypeptide 10): implicated via orthology, IEA based on CYP2B6 (Hsa)
- Ifng (interferon gamma): implicated via orthology, IEA based on IFNG (Hsa)
- Snrpe (small nuclear ribonucleoprotein E): marker via orthology, IEA based on SNRPE (Hsa)
- Pax5 (paired box 5): implicated via orthology, IEA based on PAX5 (Hsa)
- Dnmt3a (DNA methyltransferase 3A): implicated via orthology, IEA based on DNMT3A (Hsa)
- Tal2: implicated via orthology, IEA based on TAL2 (Hsa)
- Ercc1 (excision repair cross-complementing rodent repair deficiency, complementation group 1): implicated via orthology, IEA based on ERCC1 (Hsa)
- Tert (telomerase reverse transcriptase): marker via orthology, IEA based on TERT (Hsa)
- Ephx1 (epoxide hydrolase 1, microsomal): implicated via orthology, IEA based on EPHX1 (Hsa)
- Pon1 (paraoxonase 1): implicated via orthology, IEA based on PON1 (Hsa)
- Cyp3a41b (cytochrome P450, family 3, subfamily a, polypeptide 41B): implicated via orthology, IEA based on CYP3A5 (Hsa) | marker via orthology, IEA based on CYP3A5 (Hsa)
- Cyp3a25 (cytochrome P450, family 3, subfamily a, polypeptide 25): implicated via orthology, IEA based on CYP3A5 (Hsa) | marker via orthology, IEA based on CYP3A5 (Hsa)
- Mtr (5-methyltetrahydrofolate-homocysteine methyltransferase): implicated via orthology, IEA based on MTR (Hsa)
- Nat3 (N-acetyltransferase 3): implicated via orthology, IEA based on NAT2 (Hsa)
- Cyp2d22 (cytochrome P450, family 2, subfamily d, polypeptide 22): implicated via orthology, IEA based on CYP2D6 (Hsa)
- Tm9sf2 (transmembrane 9 superfamily member 2): marker via orthology, IEA based on TM9SF2 (Hsa)
- Dhfr (dihydrofolate reductase): implicated via orthology, IEA based on DHFR (Hsa) | marker via orthology, IEA based on DHFR (Hsa)
- Nat1 (N-acetyl transferase 1): implicated via orthology, IEA based on NAT2 (Hsa)
- Cdkn2b (cyclin dependent kinase inhibitor 2B): implicated via orthology, IEA based on CDKN2A (Hsa)
- Kras (Kras proto-oncogene, GTPase): implicated via orthology, IEA based on KRAS (Hsa)
- Hmga2 (high mobility group AT-hook 2): implicated via orthology, IEA based on HMGA2 (Hsa)
- Abcg3 (ATP binding cassette subfamily G member 3): marker via orthology, IEA based on ABCG2 (Hsa)
- Cyp2d12 (cytochrome P450, family 2, subfamily d, polypeptide 12): implicated via orthology, IEA based on CYP2D6 (Hsa)
- Cyp2b9 (cytochrome P450, family 2, subfamily b, polypeptide 9): implicated via orthology, IEA based on CYP2B6 (Hsa)
- Cyp2d10 (cytochrome P450, family 2, subfamily d, polypeptide 10): implicated via orthology, IEA based on CYP2D6 (Hsa)
- Lmo2 (LIM domain only 2): implicated, TAS (Tg(CD2-Lmo2)#Thr) PMID:1461647
- Cyp2b13 (cytochrome P450, family 2, subfamily b, polypeptide 13): implicated via orthology, IEA based on CYP2B6 (Hsa)
- Abcb1a (ATP-binding cassette, sub-family B member 1A): implicated via orthology, IEA based on ABCB1 (Hsa)
- Hlf (HLF transcription factor, PAR bZIP family): implicated via orthology, IEA based on ces-2 (Cel)
- Cyp2b23 (cytochrome P450, family 2, subfamily b, polypeptide 23): implicated via orthology, IEA based on CYP2B6 (Hsa)
- Gstt1 (glutathione S-transferase, theta 1): implicated via orthology, IEA based on GSTT1 (Hsa)
- H2-Aa (histocompatibility 2, class II antigen A, alpha): implicated via orthology, IEA based on HLA-DQA1 (Hsa)
- Gstp3 (glutathione S-transferase pi 3): implicated via orthology, IEA based on GSTP1 (Hsa)
- Kdm6a (lysine (K)-specific demethylase 6A): implicated via orthology, IEA based on KDM6A (Hsa)
- Cyp3a41a (cytochrome P450, family 3, subfamily a, polypeptide 41A): marker via orthology, IEA based on CYP3A5 (Hsa) | implicated via orthology, IEA based on CYP3A5 (Hsa)
- Gstm2 (glutathione S-transferase, mu 2): implicated via orthology, IEA based on GSTM1 (Hsa)
- Hdac1 (histone deacetylase 1): marker via orthology, IEA based on HDAC1 (Hsa)
- Meis1 (Meis homeobox 1): implicated via orthology, IEA based on CUP9 (Sce)
- Cyba (cytochrome b-245, alpha polypeptide): marker via orthology, IEA based on CYBA (Hsa)
- Cyp3a11 (cytochrome P450, family 3, subfamily a, polypeptide 11): implicated via orthology, IEA based on CYP3A5 (Hsa) | marker via orthology, IEA based on CYP3A5 (Hsa)
- Gstm1 (glutathione S-transferase, mu 1): implicated via orthology, IEA based on GSTM1 (Hsa)
- Abo (ABO, alpha 1-3-N-acetylgalactosaminyltransferase and alpha 1-3-galactosyltransferase): implicated via orthology, IEA based on ABO (Hsa)
- Gstm3 (glutathione S-transferase, mu 3): implicated via orthology, IEA based on GSTM1 (Hsa)
- Nat2 (N-acetyltransferase 2 (arylamine N-acetyltransferase)): implicated via orthology, IEA based on NAT2 (Hsa)
- Gfi1b (growth factor independent 1B): marker via orthology, IEA based on GFI1B (Hsa)
- Pramel13 (PRAME like 13): marker via orthology, IEA based on PRAME (Hsa)
- Xrcc1 (X-ray repair complementing 1): implicated via orthology, IEA based on XRCC1 (Hsa)
- Myc (Myc proto-oncogene, bHLH transcription factor): marker via orthology, IEA based on MYC (Hsa)
- Kdm3b (KDM3B lysine (K)-specific demethylase 3B): marker via orthology, IEA based on KDM3B (Hsa)
- Nbn (nibrin): implicated via orthology, IEA based on NBN (Hsa)
- Gpx1 (glutathione peroxidase 1): implicated via orthology, IEA based on GPX1 (Hsa)
- Abcc2 (ATP-binding cassette, sub-family C member 2): implicated via orthology, IEA based on ABCC2 (Hsa)
- Cspg4 (chondroitin sulfate proteoglycan 4): marker via orthology, IEA based on CSPG4 (Hsa)
- Cyp3a13 (cytochrome P450, family 3, subfamily a, polypeptide 13): implicated via orthology, IEA based on CYP3A5 (Hsa) | marker via orthology, IEA based on CYP3A5 (Hsa)
- Bcl2l1 (BCL2-like 1): implicated via orthology, IEA based on BCL2L1 (Hsa)
- Il10 (interleukin 10): marker via orthology, IEA based on IL10 (Hsa)
- Gsr (glutathione reductase): marker via orthology, IEA based on GSR (Hsa)
- Irf4 (interferon regulatory factor 4): implicated via orthology, IEA based on IRF4 (Hsa)
- Notch3 (notch 3): implicated, TAS (Tg(Lck-Notch3)#Issc) PMID:10880446
- Hdac4 (histone deacetylase 4): marker via orthology, IEA based on HDAC4 (Hsa)
- Gstp1 (glutathione S-transferase, pi 1): implicated via orthology, IEA based on GSTP1 (Hsa)
- Bcl2 (B cell leukemia/lymphoma 2): marker via orthology, IEA based on BCL2 (Hsa)
- Cyp2b19 (cytochrome P450, family 2, subfamily b, polypeptide 19): implicated via orthology, IEA based on CYP2B6 (Hsa)
- H2-Ab1 (histocompatibility 2, class II antigen A, beta 1): implicated via orthology, IEA based on HLA-DQB1 (Hsa)
- Tyms (thymidylate synthase): implicated via orthology, IEA based on TYMS (Hsa)
- Fga (fibrinogen alpha chain): marker via orthology, IEA based on FGA (Hsa)
- Cd46 (CD46 antigen, complement regulatory protein): marker via orthology, IEA based on CD46 (Hsa)
- Gnb1 (guanine nucleotide binding protein (G protein), beta 1): implicated via orthology, IEA based on GNB1 (Hsa)
- Bcr (BCR activator of RhoGEF and GTPase): implicated via orthology, IEA based on BCR (Hsa)
- Aicda (activation-induced cytidine deaminase): marker via orthology, IEA based on AICDA (Hsa)
- Meis3 (Meis homeobox 3): implicated via orthology, IEA based on CUP9 (Sce)
- Cast (calpastatin): marker via orthology, IEA based on CAST (Hsa)
- Cdkn2a (cyclin dependent kinase inhibitor 2A): implicated via orthology, IEA based on CDKN2A (Hsa)
- Abcb1b (ATP-binding cassette, sub-family B member 1B): implicated via orthology, IEA based on ABCB1 (Hsa)
- Cyp2d11 (cytochrome P450, family 2, subfamily d, polypeptide 11): implicated via orthology, IEA based on CYP2D6 (Hsa)
- Gstp2 (glutathione S-transferase, pi 2): implicated via orthology, IEA based on GSTP1 (Hsa)
- Bax (BCL2-associated X protein): implicated via orthology, IEA based on BAX (Hsa)
- Cyp1a1 (cytochrome P450, family 1, subfamily a, polypeptide 1): implicated via orthology, IEA based on CYP1A1 (Hsa)
- Mtrr (5-methyltetrahydrofolate-homocysteine methyltransferase reductase): implicated via orthology, IEA based on MTRR (Hsa)
- Cyp2d26 (cytochrome P450, family 2, subfamily d, polypeptide 26): implicated via orthology, IEA based on CYP2D6 (Hsa)
- Tpmt (thiopurine methyltransferase): implicated via orthology, IEA based on TPMT (Hsa)
- Mthfr (methylenetetrahydrofolate reductase): implicated via orthology, IEA based on MTHFR (Hsa)
- Pten (phosphatase and tensin homolog): implicated, TAS (Pten<tm1Hwu>) PMID:21262837
- Cyp2d9 (cytochrome P450, family 2, subfamily d, polypeptide 9): implicated via orthology, IEA based on CYP2D6 (Hsa)
- Mefv (Mediterranean fever): implicated via orthology, IEA based on MEFV (Hsa)
- Abcg2 (ATP binding cassette subfamily G member 2 (Junior blood group)): marker via orthology, IEA based on ABCG2 (Hsa)
- Cd86 (CD86 antigen): marker via orthology, IEA based on CD86 (Hsa)
- Nup214 (nucleoporin 214): implicated via orthology, IEA based on NUP214 (Hsa)
- Gstm6 (glutathione S-transferase, mu 6): implicated via orthology, IEA based on GSTM1 (Hsa)
- Nras (Nras proto-oncogene, GTPase): implicated via orthology, IEA based on NRAS (Hsa)
- Ercc2 (excision repair cross-complementing rodent repair deficiency, complementation group 2): implicated via orthology, IEA based on ERCC2 (Hsa)
- F3 (coagulation factor III, tissue factor): marker via orthology, IEA based on F3 (Hsa)
- Dpyd (dihydropyrimidine dehydrogenase): implicated via orthology, IEA based on DPYD (Hsa)
- Tef (thyrotroph embryonic factor): implicated via orthology, IEA based on ces-2 (Cel)
- Tal1: implicated via orthology, IEA based on TAL1 (Hsa)
- Nqo1 (NAD(P)H dehydrogenase, quinone 1): implicated via orthology, IEA based on NQO1 (Hsa)
- Flt3 (FMS-like tyrosine kinase 3): implicated via orthology, IEA based on FLT3 (Hsa)
- Ttc12 (tetratricopeptide repeat domain 12): implicated via orthology, IEA based on TTC12 (Hsa)
- Cyp2d40 (cytochrome P450, family 2, subfamily d, polypeptide 40): implicated via orthology, IEA based on CYP2D6 (Hsa)
- Cyp2d34 (cytochrome P450, family 2, subfamily d, polypeptide 34): implicated via orthology, IEA based on CYP2D6 (Hsa)
- Gh (growth hormone): implicated via orthology, IEA based on GH1 (Hsa)
- Cd79b (CD79B antigen): marker via orthology, IEA based on CD79B (Hsa)
- Eng (endoglin): marker via orthology, IEA based on ENG (Hsa)
- Csf3 (colony stimulating factor 3 (granulocyte)): implicated via orthology, IEA based on CSF3 (Hsa)
- Ccnd1 (cyclin D1): marker via orthology, IEA based on CCND1 (Hsa)
- Meis2 (Meis homeobox 2): implicated via orthology, IEA based on CUP9 (Sce)
- Crebbp (CREB binding protein): implicated via orthology, IEA based on CREBBP (Hsa)
- Ikzf1 (IKAROS family zinc finger 1): implicated via orthology, IEA based on IKZF1 (Hsa)
- Hk1 (hexokinase 1): implicated via orthology, IEA based on HK1 (Hsa)
- Cyp3a16 (cytochrome P450, family 3, subfamily a, polypeptide 16): marker via orthology, IEA based on CYP3A5 (Hsa) | implicated via orthology, IEA based on CYP3A5 (Hsa)
- Itpa (inosine triphosphatase (nucleoside triphosphate pyrophosphatase)): implicated via orthology, IEA based on ITPA (Hsa)
- Fas (Fas cell surface death receptor): marker via orthology, IEA based on FAS (Hsa)
- Gpi1 (glucose-6-phosphate isomerase 1): marker via orthology, IEA based on GPI (Hsa)
- Dbp (D site albumin promoter binding protein): implicated via orthology, IEA based on ces-2 (Cel)
- Cfb (complement factor B): implicated via orthology, IEA based on CFB (Hsa)
- Nos3 (nitric oxide synthase 3, endothelial cell): implicated via orthology, IEA based on NOS3 (Hsa)
- Hfe (homeostatic iron regulator): implicated via orthology, IEA based on HFE (Hsa)
- H1f2 (H1.2 linker histone, cluster member): implicated via orthology, IEA based on H1-2 (Hsa)
- Kdm2b (lysine (K)-specific demethylase 2B): marker via orthology, IEA based on KDM2B (Hsa)
- Tcn2 (transcobalamin 2): marker via orthology, IEA based on TCN2 (Hsa)

Further genes annotated to more specific terms (66):
Abl1, Akr1c12, Akr1c13, Akr1c14, Akr1c18, Akr1c19, Akr1c20, Akr1c21, Akr1c6, Akr1cl, Apoe, Bcl11a, Brd2, Btk, Card11, Cbl, Ccdc50, Cd163, Cd274, Cd40, Cd40lg, Cd68, Cd80, Cntn2, Ctcf,
Ctla4, Cxcr4, Dkc1, Dnmt3b, F13a1, Fcgr4, Foxp3, Gnas, Hmga1, Icam1, Il1a, Il1b, Il1rn, Il5, Il6, Jak1, Jak3, Lyl1, Ms4a1, Myb, Notch1, Nup98, Pdgfra, Pecam1, Phf6,
Rpl10, Rpl10l, Rpl11, Rpl5, Stat5a, Tcl1, Tes, Tesl1, Tfpi, Thbd, Tlx1, Tnf, Tnfrsf10b, Tnfsf13, Trp53, Zeb2

Disease: acute lymphoblastic leukemia
A acute leukemia that is characterized by over production of lymphoblasts.
Identifier: DOID:9952
Synonyms: acute lymphoblastic leukaemia; acute lymphoblastic leukemia, adult; acute lymphoblastic leukemia, L1; acute lymphoblastic leukemia, L2; acute lymphoblastic leukemia, Philadelphia-positive; acute lymphocytic leukaemia
Parent terms: is a acute leukemia
Child terms with annotated genes: childhood acute lymphocytic leukemia (3); B-cell acute lymphoblastic leukemia (66); T-cell acute lymphoblastic leukemia (44); adult acute lymphocytic leukemia (2)
